# specification of segmental identity, head (GO:0007380)

Organism: Drosophila melanogaster
Source: FlyEnrichr library GO Biological Process GeneRIF Predicted zscore
Set type: genes predicted for the term from their co-expression with genes already linked to it

Genes (92):
trn, Su(fu), nkd, B52, atms, mtTFB2, lwr, thoc5, Cdk8, msl-2, mof, pbl, Prp19, Dcp-1, wls, Doc1, Ent2, Ref1, Lac, Grip75, Kdm4A, borr, net, ptc, pnut,
Cbp80, csul, MRG15, Drice, Septin5, Psn, Inx3, Kap-alpha3, exd, Ras85D, MED24, glo, Hel25E, Ced-12, Doc3, smo, Eogt, tgo, Utx, spo, lolal, Panx, gro, Hus1-like, TBPH,
alpha-Cat, Traf4, M1BP, gsb, Catsup, danr, Cep135, O-fut1, sala, gbb, neur, eve, pod1, CtBP, Bub3, robo2, gammaTub23C, HDAC1, Fpps, Brd, Su(var)205, HnRNP-K, dan, tin, Doc2,
Dref, Atac2, kuk, Snr1, Keap1, hpo, odd, aph-1, botv, su(f), ash2, Gen, ci, Su(var)3-9, arm, Dlish, NetA
